Organism: Schizosaccharomyces pombe
Source: Gene Ontology annotations
Aspect: cellular component
Evidence codes: HDA high-throughput direct assay; IBA biological aspect of ancestor; IDA direct assay; IEA electronic annotation; IPI physical interaction; NAS non-traceable author statement

Genes annotated directly (39):
- dss1: part of, NAS PMID:20838651; IBA
- ecm29: part of, NAS PMID:20838651
- mts4: part of, NAS PMID:20838651; IPI with rpn11 PMID:9822592; IEA
- pam1: part of, NAS PMID:20838651
- pre1: part of, NAS PMID:20838651
- pre10: part of, NAS PMID:20838651
- pre3: part of, NAS PMID:20838651
- pre4: part of, NAS PMID:20838651
- pre5: part of, NAS PMID:20838651
- pre6: part of, NAS PMID:20838651
- pre8: part of, NAS PMID:20838651
- pre9: part of, NAS PMID:20838651
- pts1: part of, NAS PMID:20838651
- pup1: part of, NAS PMID:20838651
- pup2: part of, NAS PMID:20838651
- pup3: part of, NAS PMID:20838651
- rpn10: part of, NAS PMID:20838651
- rpn11: part of, HDA PMID:20838651; NAS PMID:20838651; IDA PMID:9822592
- rpn12: part of, NAS PMID:20838651
- rpn1301: part of, NAS PMID:20838651
- rpn1302: part of, NAS PMID:20838651
- rpn2: part of, NAS PMID:20838651; IEA
- rpn3: part of, NAS PMID:20838651; IEA
- rpn501: part of, IDA PMID:12553909; NAS PMID:20838651
- rpn502: part of, IDA PMID:12553909; NAS PMID:20838651
- rpn6: part of, NAS PMID:20838651; IEA
- rpn7: part of, NAS PMID:20838651
- rpn8: part of, NAS PMID:20838651
- rpn9: part of, NAS PMID:20838651
- rpt1: part of, NAS PMID:20838651
- rpt2: part of, NAS PMID:20838651
- rpt3: part of, NAS PMID:20838651
- rpt4: part of, NAS PMID:20838651
- rpt5: part of, NAS PMID:20838651
- rpt6: part of, NAS PMID:20838651
- scl1: part of, NAS PMID:20838651
- ubp6 (ubiquitin hydrolase Ubp6): part of, NAS PMID:20838651
- uch1 (ubiquitin hydrolase Uch1): part of, NAS PMID:20838651
- uch2 (ubiquitin hydrolase Uch2): part of, HDA PMID:20838651; NAS PMID:20838651

Further genes annotated to more specific terms (1):
nas2

GO term: proteasome complex
A large multisubunit complex which catalyzes protein degradation, found in eukaryotes, archaea and some bacteria. In eukaryotes, this complex consists of the barrel shaped proteasome core complex and one or two associated proteins or complexes that act in regulating entry into or exit from the core.
Identifier: GO:0000502
Synonyms: proteasome
Parent terms: is a intracellular protein-containing complex; is a endopeptidase complex
Child terms with annotated genes: proteasome core complex (14); proteasome accessory complex (22)
